Candidatus Methanomethylophilus alvi Mx1201: curated Gene Ontology annotations
Source: UniProt-GOA
Evidence codes: EXP inferred from experiment

homoserine O-acetyltransferase activity (molecular function, GO:0004414)
- metAA (Homoserine O-acetyltransferase): enables, EXP PMID:28581482
